CTD Gene-Chemical Interactions
Organism: Homo sapiens
Source: Harmonizome
Chemical-gene interactions curated from literature

## Procarbazine
Genes: AOC3, LDHA, MAOA, MGMT, PEPC, TK1

## perphenazine GABA ester
Genes: DRD2, HTR2A, PRL

## 3-((O-6-deoxymannopyranosyl-1-2-O-(xylopyranosyl-1-3)arabinopyranosyl)oxy)-21-glucopyranosyloxy-20-hydroxydammar-24-en-19-al
Genes: F3, PPARA

## buflomedil
Genes: SLC22A2

## 4-nitrocatechol sulfate
Genes: STS

## Remoxipride
Genes: DRD2, HTR1A

## Aminophylline
Genes: BCL2, GCG, HRH1

## 1-methylnaphthalene
A methylnaphthalene carrying a methyl substituent at position 1. (Chemical Entities of Biological Interest Ontology, CHEBI_50717)
Genes: AHR, CYP1A2

## Benserazide
Genes: COMT, DRD1, DRD2

## quinoline-val-asp(OMe)-CH2-OPH
Genes: PARP1

## BCH 1393
Genes: IFNG, IL2

## 1,2-epoxy-4-vinylcyclohexane
Genes: CYP2E1

## Adenine
Genes: ACMSD, AQP9, CXCL8, FGF23, PTH, SLC29A2

## CGP 42112A
Genes: AGTR2, UBE2V2

## bifonazole
Genes: CYP19A1, CYP3A4, CYP51A1

## erdosteine
Genes: ADA, CAT, XDH

## bisphenol A glucuronide
Genes: ABCC2, ABCC3

## isothiazolidinone
Genes: PTPN1

## tizanidine
2,1,3-Benzothiadiazole substituted at C-4 by a Delta(1)-imidazolin-2-ylamino group and at C-4 by a chloro group. It is an agonist at alpha2-adrenergic receptor sites. (Chemical Entities of Biological Interest Ontology, CHEBI_63629)
Genes: CYP1A2

## 2,2',4,4',5,5'-hexabrominated diphenyl ether
Genes: MAPK1, MAPK3

## Acetates
Any carboxylic ester where the carboxylic acid component is acetic acid. (Chemical Entities of Biological Interest Ontology, CHEBI_47622)
Genes: GCG, GNAT3, SLC16A1

## mono-N-desethylamiodarone
Genes: F3, TNF

## tetrazolium violet
An organic chloride salt having tetrazolium violet(1+) as the counterion. (Chemical Entities of Biological Interest Ontology, CHEBI_75193)
Genes: CASP3, CASP8, FAS

## Toxic Actions
Genes: KLRK1, NCR3

## 3,5,3',4',5'-pentahydroxy-stilbene
Genes: MAP2K1

## ethylene dichloride
Genes: CAT, CYP2E1, GSTA1

## Cloxacillin
A semisynthetic penicillin antibiotic carrying a 3-(2-chlorophenyl)-5-methylisoxazole-4-carboxamido group at position 6. (Chemical Entities of Biological Interest Ontology, CHEBI_49566)
Genes: ABCB11

## Acebutolol
An ether that is the 2-acetyl-4-(butanoylamino)phenyl ether of the primary hydroxy group of 3-(propan-2-ylamino)propane-1,2-diol. (Chemical Entities of Biological Interest Ontology, CHEBI_2379)
Genes: ADRB1, ADRB2, MAPK1, MAPK3, REN

## Phenindione
Genes: NQO1, TP53

## 3-cyano-N-(1,3-diphenyl-1H-pyrazol-5-yl)benzamide
Genes: GRM5

